Organism: Rattus norvegicus
Source: Gene Ontology annotations
Aspect: molecular function
Evidence codes: IBA biological aspect of ancestor; IDA direct assay; IEA electronic annotation; IPI physical interaction; ISO sequence orthology; ISS sequence or structural similarity

Genes annotated directly (15):
- Akap5 (A-kinase anchoring protein 5): enables, IPI with Cdh1 PMID:15930126
- Ank3 (ankyrin 3): enables, IPI with UniProtKB:P12830 PMID:17620337
- Arvcf (ARVCF, delta catenin family member): enables, ISS; IBA; ISO
- Cd2ap (CD2-associated protein): enables, IPI with Cdh1 PMID:15910750; IPI with Cdh2 PMID:16617054
- Cdh13: enables, IBA; ISO
- Cdk5r1 (cyclin-dependent kinase 5 regulatory subunit 1): enables, IDA PMID:10753743
- Cnga3 (cyclic nucleotide gated channel subunit alpha 3): enables, IPI with Cdh23 PMID:23329832
- Ctnna2 (catenin alpha 2): enables, IEA
- Ctnna3 (catenin alpha 3): enables, IEA
- Ctnnal1 (catenin alpha-like 1): enables, IEA
- Ctnnb1 (catenin beta 1): enables, IDA PMID:12123611; IPI with Cdh2 PMID:12533412; IPI with Cdh1 PMID:12960056; IDA PMID:9515794; 3 more
- Jup (junction plakoglobin): enables, IEA; IBA; ISO
- Nos2 (nitric oxide synthase 2): enables, IPI with Cdh2 PMID:15858215
- Nos3 (nitric oxide synthase 3): enables, IPI with Cdh2 PMID:15858215
- Ptprm (protein tyrosine phosphatase, receptor type, M): enables, ISS; IEA; ISO

Genes annotated directly: enables, IBA (19):
- Cdh1
- Cdh10
- Cdh11
- Cdh12
- Cdh15
- Cdh17
- Cdh18
- Cdh2
- Cdh20
- Cdh22
- Cdh24
- Cdh6
- Cdh7
- Cdh8
- Cdh9
- Dchs1 (dachsous cadherin-related 1)
- Pkp1 (plakophilin 1)
- Pkp2 (plakophilin 2)
- Pkp3 (plakophilin 3)

Genes annotated directly: enables, ISO (17):
- Cd46 (CD46 molecule)
- Olfm4 (olfactomedin 4)
- Ctnnd1 (catenin delta 1)
- Bmpr2 (bone morphogenetic protein receptor type 2)
- Neo1 (neogenin 1)
- Ptpn11 (protein tyrosine phosphatase, non-receptor type 11)
- Ptprh (protein tyrosine phosphatase, receptor type, H)
- Kdr (kinase insert domain receptor)
- Fxyd5 (FXYD domain-containing ion transport regulator 5)
- P2rx4 (purinergic receptor P2X 4)
- Trpc4 (transient receptor potential cation channel, subfamily C, member 4)
- Rtn4 (reticulon 4)
- Ndrg1 (N-myc downstream regulated 1)
- Acvr1 (activin A receptor type 1)
- Numb (NUMB, endocytic adaptor protein)
- Obscn (obscurin, cytoskeletal calmodulin and titin-interacting RhoGEF)
- Ptprt (protein tyrosine phosphatase, receptor type, T)

Genes annotated directly: enables, IEA; ISO (8):
- Ptpro (protein tyrosine phosphatase, receptor type, O)
- Ptprj (protein tyrosine phosphatase, receptor type, J)
- Ptprb (protein tyrosine phosphatase, receptor type, B)
- Prom1 (prominin 1)
- Psen1 (presenilin 1)
- Tbc1d2 (TBC1 domain family, member 2)
- Mmp24 (matrix metallopeptidase 24)
- Ctnna1 (catenin alpha 1)

Shown not to apply (1):
- Apc (APC regulator of WNT signaling pathway): enables, ISO

Further genes annotated to more specific terms (3):
Epcam Ppp1ca Cttn

GO term: cadherin binding
Binding to cadherin, a type I membrane protein involved in cell adhesion.
Identifier: GO:0045296
Parent terms: is a cell adhesion molecule binding
Child terms with annotated genes: cadherin binding involved in cell-cell adhesion (4)
